Organism: Homo sapiens
Source: Enrichr library GO Biological Process 2026
Set type: genes annotated to a Gene Ontology biological process
Resource: http://www.geneontology.org/

Genes (11):
BSG, FURIN, HMGB1, LGALS1, LGALS9, P4HB, SMPD1, TMPRSS2, TMPRSS4, TRIM11, TRIM38

Gene list: Positive Regulation by Symbiont of Entry Into Host (GO:0075294)
